PMC2262896__F6
Homo sapiens, Harmonizome dataset PFOCR Pathway Figure Associations 2023

Interferon signaling (Pathway Figure Optical Character Recognition, )

Study: PMC2262896
Link: https://pfocr.wikipathways.org/figures/PMC2262896__F6.html
Set type: pathway

Genes (8):
PSMB8 STAT1 IFIT1 IRF1 JAK1 IRF9 IFITM1 STAT2
